regulation of chromosome separation
Homo sapiens, miEAA, miRPathDB GO Biological process mature

microRNAs (8):
hsa-miR-22-3p hsa-miR-675-5p hsa-miR-193b-3p hsa-miR-100-5p hsa-miR-215-5p hsa-miR-944 hsa-miR-192-5p hsa-miR-26a-5p
